Gene list: olfactory bulb development
Species: Danio rerio
Database: FishEnrichr library Phenotype GeneRIF
Set type: genes linked to the term through PubMed papers that mention both

Genes (10):
nrp1a, egr1, septin6, gnrh3, myh10, pvalb7, fosab, nrp2b, th, s100b
